# meiotic spindle pole body

Organism: Schizosaccharomyces pombe
Source: Gene Ontology annotations
Aspect: cellular component
Evidence codes: EXP inferred from experiment; IBA biological aspect of ancestor; IDA direct assay; IEA electronic annotation; IMP mutant phenotype

The microtubule organizing center that forms as part of the meiotic cell cycle; functionally homologous to the animal cell centrosome.

Genes annotated directly (46):
- ssm4 (dynactin microtubule-binding subunit, p150-Glued Ssm4): is active in, IDA (existence overlaps meiotic prophase I) PMID:15509865; IDA PMID:25736293; IDA PMID:9167972
- ypt3 (Rab11 family GTPase Ypt3): part of, IDA PMID:27630265
- spo15 (mitotic and meiotic spindle pole body protein, gamma tubulin complex linker-related Spo15): is active in, IDA (existence overlaps meiotic M phase) PMID:10639340; IDA (existence overlaps meiotic anaphase I) PMID:22438582
- spo7 (ArfGEF Spo7): is active in, IDA (existence overlaps meiotic metaphase II) PMID:21775631
- spg1 (GTPase Spg1): is active in, IDA (existence overlaps meiosis I cell cycle phase) PMID:16787941; IDA (existence overlaps meiosis II cell cycle phase) PMID:16787941
- bqt2 (bouquet formation protein Bqt2): is active in, IDA (existence overlaps meiotic prophase I) PMID:16615890
- dhc1 (dynein heavy chain, minus-end directed microtubule motor Dhc1): is active in, IDA (existence overlaps meiotic prophase I) PMID:10366596; IDA (existence overlaps meiotic metaphase I) PMID:10366596; IDA (existence overlaps meiotic prophase I) PMID:20298435
- cdc16 (two-component GAP Cdc16): is active in, IDA (existence overlaps meiosis I cell cycle phase) PMID:16787941; IDA (existence overlaps meiotic prophase II) PMID:24838944; IDA (existence overlaps meiotic metaphase II) PMID:24838944; IDA (existence overlaps meiosis I cell cycle phase) PMID:24838944
- kms1 (protein Kms1): is active in, IDA PMID:39833200
- sid4 (SIN component scaffold protein Sid4): is active in, IDA (existence overlaps meiosis I cell cycle phase) PMID:16787941; IDA (existence overlaps meiosis II cell cycle phase) PMID:16787941
- cdc11 (SIN component scaffold protein cdc11): is active in, IDA (existence overlaps meiosis I cell cycle phase) PMID:16787941; IDA (existence overlaps meiosis II cell cycle phase) PMID:16787941
- nuf2 (protein Nuf2): is active in, IDA PMID:15728720
- pcp1 (gamma tubulin complex linker, pericentrin/kendrin Pcp1): is active in, IDA (existence overlaps meiotic anaphase I) PMID:22438582; IDA (existence overlaps meiosis I cell cycle phase) PMID:27889481; IDA (existence overlaps meiosis II cell cycle phase) PMID:27889481
- dli1 (meiotic dynein intermediate light chain Dli1/Dil1): is active in, IDA (existence overlaps meiotic prophase I) PMID:20298435; IDA PMID:25736293; IBA
- pkl1 (kinesin-14 family minus-end directed microtubule motor Pkl1): is active in, EXP (existence overlaps meiotic M phase) PMID:34346498
- bqt1 (bouquet formation protein Bqt1): is active in, IDA (existence overlaps meiotic prophase I) PMID:16615890
- cdc2 (cyclin-dependent protein kinase Cdk1/Cdc2): is active in, EXP (existence overlaps karyogamy involved in conjugation with cellular fusion) PMID:11683390
- csi1 (protein Csi1): is active in, EXP (existence overlaps meiotic prophase I) PMID:26483559
- byr4 (two-component GAP Byr4): is active in, IDA (existence overlaps meiotic prophase II) PMID:24838944; IDA (existence overlaps meiotic metaphase II) PMID:24838944; IDA (existence overlaps meiosis I cell cycle phase) PMID:24838944
- plo1 (Polo kinase Plo1): is active in, IDA (existence overlaps meiotic anaphase I) PMID:22438582; IDA (existence overlaps meiotic M phase) PMID:22438582
- cdc7 (serine/threonine protein kinase SIN pathway Cdc7): is active in, IDA (existence overlaps meiosis II cell cycle phase) PMID:16787941; IDA (existence overlaps meiotic anaphase II) PMID:24838944
- meu14 (sporulation specific PIL domain protein Meu14): is active in, IDA PMID:12759375
- alp4 (gamma tubulin complex GCP2 subunit Alp4): is active in, IDA PMID:16111942; IDA (existence overlaps meiosis I cell cycle phase) PMID:27889481; IDA (existence overlaps meiosis II cell cycle phase) PMID:27889481; EXP (existence overlaps meiotic M phase) PMID:34346498
- cut12 (protein Cut12): is active in, IDA (existence overlaps meiotic anaphase I) PMID:22438582
- sid1 (PAK-like GC kinase Sid1): is active in, IDA (existence overlaps meiosis II cell cycle phase) PMID:16787941; IDA (existence overlaps meiotic anaphase II) PMID:24838944
- dma1 (mitotic spindle checkpoint ubiquitin ligase Dma1): is active in, IDA (existence overlaps meiosis II cell cycle phase) PMID:20826461; EXP PMID:20980623
- sid2 (serine/threonine protein kinase (NDR family) Sid2): is active in, IDA (existence overlaps meiosis I cell cycle phase) PMID:16787941; IDA (existence overlaps meiosis II cell cycle phase) PMID:16787941 | located in, IEA
- dlc1 (dynein light chain Dlc1): is active in, IDA PMID:11907273
- taz1 (telomere length regulator): is active in, IDA (existence overlaps meiotic prophase I) PMID:11676924
- mcp6 (horsetail movement protein Hrs1/Mcp6): is active in, IDA (existence overlaps meiotic prophase I) PMID:15654021; IDA (existence overlaps meiotic prophase I) PMID:16111942
- crs1 (cyclin Crs1): is active in, IDA PMID:34067465
- dis1 (TOG/XMAP215 microtubule plus end tracking polymerase Dis1): is active in, EXP (existence overlaps meiotic prophase I) PMID:36435910
- mob1 (Sid2-Mob1 kinase complex regulatory subunit Mob1): is active in, IDA (existence overlaps meiosis I cell cycle phase) PMID:16787941; IDA (existence overlaps meiosis II cell cycle phase) PMID:16787941
- spo2 (protein Spo2): is active in, IDA (existence overlaps meiotic cell cycle phase) PMID:18367542
- dlc2 (dynein light chain Dlc2): is active in, IDA PMID:11907273
- ypt2 (GTPase Ypt2): is active in, IDA (existence overlaps meiosis II cell cycle phase) PMID:27630265 | part of, IMP PMID:27630265
- sec2 (guanyl-nucleotide exchange factor Sec2): is active in, IDA (existence overlaps meiosis II cell cycle phase) PMID:27630265
- sad1 (protein Sad1): is active in, IDA PMID:16615890; IDA (existence overlaps meiotic M phase) PMID:22438582; IDA PMID:7744953
- mug27 (protein kinase Mug27/Slk1): is active in, IDA (existence overlaps meiosis II cell cycle phase) PMID:18397994; IDA (existence overlaps meiotic metaphase II) PMID:18397994; IDA (existence overlaps meiotic anaphase II) PMID:18397994; IDA (existence overlaps meiotic prometaphase I) PMID:18411246; 2 more | located in, IEA
- cdc31 (centrin): is active in, IDA (existence overlaps meiotic M phase) PMID:22438582
- spo13 (protein Spo13): is active in, IDA (existence overlaps meiotic cell cycle phase) PMID:18367542; IDA (existence overlaps meiosis I cell cycle phase) PMID:20130084; IDA (existence overlaps meiosis II cell cycle phase) PMID:20130084; IDA PMID:27630265 | part of, IDA PMID:27630265; IMP PMID:27630265
- cam1 (calmodulin): is active in, IDA (existence overlaps meiosis I cell cycle phase) PMID:20833892; IDA (existence overlaps meiosis II cell cycle phase) PMID:20833892
- dic1 (meiotic dynein intermediate chain Dic1): is active in, IDA (existence overlaps meiotic prophase I) PMID:20298435
- dms1 (protein Dms1): is active in, IDA (existence overlaps meiosis II cell cycle phase) PMID:29259000
- rap1 (telomere-binding protein Rap1): is active in, IDA (existence overlaps meiotic prophase I) PMID:11676924
- sfi1 (protein Sfi1): is active in, IDA (existence overlaps meiotic M phase) PMID:22438582

Shown not to apply (1):
- dot2 (ESCRT-II subunit protein Dot2): is active in, IDA PMID:15992541

Identifier: GO:0035974
Parent terms: is a spindle pole body
